Organism: Homo sapiens
Source: ChEA3 tissue library, pancreas
Content: genes co-expressed with the factor in samples of this tissue

Co-expressed genes (300):
ENG, HIC1, TIE1, FLT4, NOTCH4, PER1, AC255361.1, CLEC14A, SCARF1, SPHK1, TNS2, APOD, OAF, ROBO4, TESK1, ZBTB47, CAMTA2, KANK3, ADAMTS10, CRTC2, PCOLCE, NUMBL, RAMP3, SLC25A28, MT-ATP8,
SOX18, FBXW4, PLEKHM2, RUSC2, PRRX1, CDH5, C11orf96, FHIP2B, SOD3, EXOC3L2, ZNF358, SNED1, ZDHHC1, TMEM119, HAND2, SCARF2, C1R, SEMA3G, TCF4, POU6F1, CXXC1, CHRD, PDGFRB, EXOC3L1, RP11-514P8.6,
UBXN6, ARID5A, PHF1, IL17RC, NFIC, PHC2, GGT5, SFRP4, TFEB, COL6A2, ZER1, DMPK, CPLX1, PODN, MEF2D, CORO7, ADCY4, GLIS2, PMP22, MAU2, MLXIP, WDR81, PLPPR2, GPR4, USP20,
ACE, DLL4, PPP1R12C, RCN3, SGSH, ULK3, PLVAP, PIM3, MAPK8IP3, ZNF862, C1QTNF5, RALGDS, MAPKAPK2, FRS3, FHOD1, SCNN1D, CHST1, AKAP8L, CYGB, ADAMTSL2, ACVRL1, RUNX1, NGFR, XAB2, AGAP3,
PLXDC1, PARP6, AKAP17A, HTRA3, NOS3, TNXB, SOCS3, INPP5E, TEPSIN, VWF, MYO15B, ARRDC2, COL6A1, KIFC3, CPT1B, CSNK1E, SH3GL1, EFCC1, ACAP3, FBRS, KIAA1755, SGSM2, SLC49A3, GLI1, BCL3,
UNC5B, ZNF513, MMP19, REXO1, TMEM259, SPON2, TBKBP1, VPS39, ARHGEF1, AL513122.1, PIP5K1C, MTMR9LP, PHLDB1, TBC1D17, TUBGCP6, ESAM, ABHD17A, TRAF1, TSC2, SBNO2, SH3GLB2, RP11-274B21.3, FAM193B, DMWD, PLA2G6,
DTX1, MAN2C1, BGN, UBA7, MXRA8, ZNF598, SLC39A13, LZTS2, KRABD3, LGI4, TLE2, CFAP410, AP3D1, IFFO1, PNPLA7, IL4R, TTLL3, LZTR1, MT-ND4L, TNFRSF14, ZNF213, APBB3, CROCC, URGCP, ARHGEF15,
IRF2BP1, TYK2, TMEM204, FBXW5, LCAT, MYL5, MICALL2, ZNF205, NOD1, TCIRG1, CCL19, OLFML2B, MAP3K3, ATN1, CIC, HGS, MIB2, TLE5, RGS1, MXD4, ADAM33, ZSWIM4, PI4KB, PTPRB, MLLT6,
ZCCHC24, PKD1P6, CLASRP, MZF1, MAST2, ASB6, UBALD1, SORBS3, GNA11, VASN, WASH2P, RHOT2, GRAMD1A, PLEKHA4, EML3, RAB3IL1, TRAJ36, CSNK1G2, NSMF, FMNL3, ELN, HEXD, SPPL2B, WASH7P, RP11-291L22.9,
TBC1D9B, NXF1, SRRT, SPSB3, STIMATE-MUSTN1, SELENOO, ARHGEF40, GSDMD, SH2B1, FAAP100, PNPLA2, RING1, SIN3B, RAB40C, R3HDM4, LMTK1, CLEC11A, GLI2, FLYWCH1, C7, CICP14, ARHGEF17, ADGRA2, RP5-966M1.6, MMRN2,
PILRB, MT-ND3, RHOJ, MTSS2, AGER, TSHZ2, NFKB2, SGSM3, STRN4, CD93, FBXO31, SETD1A, PRELP, C1S, TOM1L2, PKN1, PGGHG, SPARCL1, SUN2, RASIP1, NCKAP5L, FOXF1, PLEKHM1P1, TAF1C, DOCK6,
TP53I13, TMEM175, RP11-807C20.2, MAMDC4, SH3GL1P3, ZMIZ2, ABTB1, RAB11FIP3, GSK3A, FZR1, DCAF15, PLEKHH3, AGAP6, PCDHGC3, RNF220, MAP2K7, FES, CDC37, DGKQ, INO80E, IDUA, ZNF316, THY1, KMT2B, PIDD1

Transcription factor: TBX2 (T-box transcription factor 2)
